Organism: Homo sapiens
Source: Harmonizome dataset DGIdb Drug Targets 2026
Set type: drug
Association: protein-drug associations by data aggregation and curation
Measurement: association by data aggregation

Genes (19):
NSD2 RAPGEF3 GNAS L3MBTL1 WRN NPSR1 THRB RECQL POLH POLB MAPK1 PLK1 FEN1 POLK BAZ2B ALDH1A1 KDM4A MAPT EHMT2

Gene list: ACID BLUE 129
Link: https://dgidb.org/results?searchType=drug&searchTerms=ACID BLUE 129
